# endomembrane system

Organism: Homo sapiens
Source: Harmonizome dataset GO Cellular Component Annotations 2015
Set type: cellular component

A collection of membranous structures involved in transport within the cell. The main components of the endomembrane system are endoplasmic reticulum, Golgi bodies, vesicles, cell membrane and nuclear envelope. Members of the endomembrane system pass materials through each other or though the use of vesicles. (Gene Ontology, GO_0012505)

Genes (85):
JAK3 RNF34 AVEN MON1B NHERF2 STX1A IFT27 RASEF STX12 SNAP47 TNFRSF17 PANX3 NRBP1 NBEA ATP6V1B2 TRPV2 RNF167 RAPGEF3 CHMP1A NSMAF STX2 WDFY4 SLC2A10 PDCD1LG2 SLC6A4
PARD3 DOCK9 TSNARE1 LYST NHERF1 CYB5D2 MAP1LC3C PALS1 STX1B BCL2L11 MAL2 DMTN CDC42EP3 STX19 CDC42EP5 LRBA DOCK4 ASPSCR1 CNMD MAP1LC3B2 SLC50A1 MAP1LC3B DNAJC27 JAK1 ATP6V1B1
PIP5K1C STX7 RABL2A GDPD5 LAPTM4B RABL2B MS4A3 CDC42EP2 PIP5K1B PITPNM3 FAAH PANX2 CDC42EP4 CDK5RAP3 CD274 RHEBL1 RABL3 BIK DOCK2 PITPNM2 NENF PARD3B STX16 IFT22 CDAN1
BCL2L14 STX11 PGRMC2 ACACB SLC2A4 MTOR RAC3 SEC23B FIBP SLC2A12

Link: http://amigo.geneontology.org/amigo/term/GO:0012505
